Organism: Homo sapiens
Source: Harmonizome dataset Allen Brain Atlas Prenatal Human Brain Tissue Gene Expression Profiles
Set type: tissue
Association: gene-tissue associations by differential expression of gene across tissues
Measurement: gene expression by microarray

High expression (1144):
TRIM43 GNA14 EPHB2 ZNF618 CHST11 LOC441204 LAMTOR5 SYNJ2 C1QTNF3 CA8 CD83 ESRRB UBE2G1 PROCA1 MTUS1 LRRC3B PRMT8 PTGER3 ADGRL2 NSG1 ANO1 TAF4B LINGO3 WNT7B PRKG1
HSPA5 CDH15 ITPR1 RORA TRPC3 SLC1A6 ZNF663P TRIB2 IPO9 GRID2 FEZ2 SH3RF1 DNER POU2AF3 FGF19 ENPP5 CDS1 WASF3 ETV4 MS4A8 NDUFA5 POSTN NPHS1 HGFAC C8orf33
GTF3C4 KCNIP4 RAX PCDH17 RPP14 BMAL1 COL24A1 CLDN4 LCAT VDAC1 POLR3B SLX4IP HES2 MACIR CD200 NPTN ITPKA LRRK1 KCTD8 KDM1B STX12 BIK APLP2 PTPRM KCTD1
RAB14 LOC400750 GIT2 SCAMP1 LYPD1 PTPRE PIP5K1B GPC3 STEAP1 ASB15 FGF5 PLEKHG1 TXNDC11 ARRDC2 CNTNAP4 AKAP4 ARHGEF33 MREG CYP26C1 GOSR1 FRRS1L SLFNL1 PDE1B RUBCNL LSM11
FYN GRIK1 MRFAP1 HNRNPA2B1 BTBD3 EPHX4 PCP4 LOC100131510 ADD1 MTPAP CMTM7 ADARB1 CALB1 DYRK3 ANGPTL7 GPR161 SCUBE2 MTERF2 ZDHHC7 C6orf62 PARM1 CPLX4 GRIK4 OVOL1 FGL2
IMMP2L CCDC140 SLITRK2 LPIN1 SHOX LHX1 SKOR1 MTFR1L TMEM255B DTD1 KMT5B TRIB1 VDAC1P1 THRSP LAMP1 ACOT2 DGKH H3-3B SEC13 HARS2 SDC1 KIAA1549L TIMM22 PIGH OBSCN-AS1
MAGEF1 NTF3 CFLAR KLB CPLX2 HS3ST2 NDNF PRDM4 AFAP1-AS1 SYN3 CDH11 SELENOS DIPK2A ATP23 IMMT CHRNE COL4A2 RTN1 C9orf40 BTBD8 PDPK1 NAA35 ASCL2 MAB21L1 EBF1
MCC SRSF4 PRKAB2 YY1 NHLH2 LINGO2 DCDC1 PDIA5 BCS1L RBMS1 TFG SAFB CEP63 KIFC2 LOC100130938 PEX12 SP5 PBDC1 SNX16 PTF1A BTG1 CXorf58 PTCH1 PSMD11 ZC3H7A
ALDH1A3 EPS8L2 BZW2 KPNA3 MSX2 KIF5C ADRA1D HCN4 ERCC5 ETFB KIF25 SEMA3D LOC729317 TMTC2 PSMD7 RBFOX2 CCDC102B TMCC1 JARID2 CRYBG2 YES1 LINC01106 TERF2IP EPHA4 SPON2
EBF3 MORF4L1 GZMH ACSL1 NEXN NIPA1 CACNG2 LDOC1 TUSC1 HAS1 ZRSR2 METTL2B ZNF541 ZBTB40 TLX3 ECE1 EPCAM ADPRHL1 UBE2E1 AGTR1 PSMG3-AS1 RNF148 GDPD1 RRAGA TSC22D3
KITLG SEPTIN6 GDF10 NT5C3A TUG1 NHEJ1 LRRIQ4 TPRXL IGSF9B DCAF5 PSMD6 TMEM71 KCNK4 RUFY3 DYNC1I2P1 CCSER2 SLC6A16 SGCB ATP6AP2 FGF9 RNF34 UBE2R2 SLED1 ENTREP1 FOXP4
PRKAR1A SRP54 HCAR3 DHX32 COCH SYNGR4 FBH1 CNTN5 PSMD1 GLG1 GNG2 GMEB2 RCAN3 IWS1 AIPL1 SIPA1 CFAP298 JAK1 RGMB COBLL1 FST SLC25A17 PLPP2 XKR7 MRAP
LOC730101 PPP1R7 OSBPL2 ZNF136 AFF2 FRMD5 MRFAP1L1 KCNK6 MRPS18B GNAQ ATP2C1 GLMN GLCE GAD1 RAC1 ENPP4 CD59 XIRP1 MORF4 SLC27A2 RAP1A LINC01098 LINC00029 NFKBIA RCHY1
NEUROD1 MAP3K1 SEC16A WNT16 KPNB1 XKR4 KANSL2 POU4F2 ARHGAP28 SLC23A2 CAND2 STK24 COL5A1 SLC39A6 CLNK PRDM13 TMEM131 MRPL18 UNCX TANGO6 PDIA3 CADPS2 CASP3 CDC16 DHRS7
ADAMTS1 CNTNAP2 PDE8A YY1P2 OR2L2 PDE11A METTL2A LMLN KCNU1 KCTD14 RCAN2 OR3A1 AATF DHRS13 ATP5F1B LINC01558 PTGER4P2-CDK2AP2P2 CHMP4B ZHX1 EID2 CLTA RHEBL1 LASP1 CERKL IP6K2
FSTL4 RASAL3 VPS45 LOC100132005 TIAM1 SLC15A4 CORIN PTGR1 HSPA12A STEAP2 SCAND3 ANXA2P1 HSPA8 LINC00324 ABCA17P SYT1 DUSP6 UBC FGD6 COIL SIAH3 GLA WBP11P1 FOXP2 GPR39
SLC5A8 AP3M2 DNAJC11 RPS6KA1 SLC2A3 MEX3C TSPAN7 DHX57 GPN1 KCNA1 CBLN1 RSKR TMED9 SESN1 CAPN14 UPF1 SLC35B3 WIPF2 ARPC5L LOC642852 MKRN1 DCC FER ACTR3C MED4
PUF60 SRP72 JAK2 RAE1 AFG3L1P SEPTIN7 TRIT1 BRD7 NSD3 GYG1 AMACR LINC00900 SKP1 RIPPLY2 KLHL5 GALNT17 KCNK1 VMA22 NCOR2 MSX2P1 L2HGDH ATF7IP PAX3 TENM2 LOC344382
PTGES3 CDR2L SEL1L FMC1 CDH12 INSM2 SEC24B UNC119 TCEAL6 YLPM1 UTP3 TFAP2B BCAS1 GRM7 TCP1P3 CFDP1 PGRMC1 POLR1G CFTR CFAP57 ARL6IP1 LRRC38 NTM SLC32A1 SNRPA1
KCTD5 ATP8B4 HNRNPUL2 XYLT2 FAM222A GFPT2 ZNF215 ZNF385D WDR83OS COLEC11 CRY1 TESMIN ANKIB1 NFE2L3P2 H3P6 LINC03042 MATCAP1 AHSA1 CNTN1 NEFM ELOVL6 KANSL3 SPEN KLF5 UBE2E2
PSMC2 RAB1A INSC KCNB1 TCEANC OXGR1 DMD SBDS ANAPC13 TRAPPC1 HSD17B12 TCEAL3 TRMT6 TENT2 LOC284600 TSPAN3 ID2 WWC2 STAT4 PCDHGA7 LOC441601 PAX2 METTL14 BCAS2 CNNM4
TRPM6 BCL11A EIF1 MDN1 TMED2 TAGAP GTF2E2 KIF3A KBTBD4 CYP1A1 RFX4 IBTK SPMIP9 GALNT2 GTF2IRD1 LTK LAMTOR3 NGLY1 ITFG1 CLEC18A H3-5 NBPF1 TMEFF2 MRPL39 AKAP8L
SLITRK5 PDHX TM2D2 CHRNA3 PPM1H PSMA5 ENO1 LBX1-AS1 MACROH2A2 ING2 UBASH3B BCLAF1 ACTR2 PPP1R2 PRKAG1 ARHGAP29 LRRC8A ANXA8 LINC00304 TAS2R60 AHCTF1 SLC25A21-AS1 PAPSS1 TMEM132C ALKBH8
SDHAP1 LUZP1 NPAS3 CCR2 API5 CFAP418 SDF2 DR1 SLC5A11 FREM2 PTPN6 NMBR CNPY1 R3HDM1 SMG8 CPPED1 PSMC5 FUT8 LY75 C17orf58 NPB MAP1LC3B ZBTB38 ETFA SMARCA4
PCDHB14 RPS6KA3 CCDC186 CDK2AP2 SUMO1 APPL1 LGR6 CAPZA3 APOOL WASL PEX13 SPRY4 IFT52 ZC3HC1 MDFI PRICKLE1 ACTR10 CUEDC1 DAD1 SALL4 PCMT1 RHOU DSTNP3 DBP COPS6
CFL1P1 NOP56 LUM SLC7A9 GFRA1 RSF1 LOC727916 PANK4 FBXO21 TUBA3D ZCWPW1 SCN8A NSD2 LIN28B IRF6 PANX3 PCDHB10 ADCY1 EID1 FTSJ3 ANAPC7 DCLRE1B ZC3HAV1L CDH16 OR2L3
EREG FZD10 PCDHB11 TTC17 MRPS30 ZRANB3 MALSU1 MANF KHDRBS1 MAPK4 HOMER3 FBXW2 OR51G2 ESYT3 CPNE8 COG4 FABP12 CATSPERG PRDM2 SNX9 TCP1 PPP2CA DYNLRB1 CCDC80 EMP1
PODXL2 CTCF C5orf15 HPGD RCBTB2 SEC61G XBP1 NGFR GRB14 LOC727799 RGS17 HEY2 CDC123 TRABD2B RAPGEF5 VDAC3 TIMP4 PTPRF INO80D LPL RNF145 ZNF629 PXDC1 SLC35G2 SSBP1
PLXDC2 NUDT10 VPS53 CTNNB1 FAM3C KCNIP1 GSPT1 PALS2 NT5C2 CHMP2B RAPGEF4 FNTA NRSN1 IMPA1 UVRAG SNRK GPATCH1 COL6A5 PCSK9 HCG26 DKK2 ITGBL1 DSTN HIRA ALKBH3
C7orf57 C5orf34 RTN4 TPR PALM2AKAP2 ZNF212 NFE2L3 PTPN20 BMPR1B MAP3K7 PDHB HOOK1 XKR9 SPTLC2 PHLDA2 SIT1 SYTL2 SLC26A7 NLRP12 SLBP AMDHD1 PCOLCE2 DPAGT1 NRG1 U2AF1
NUDT9 BHLHE41 TMPPE DYNC1I2 ZFAND6 PAK1 SDR16C5 PITHD1 TNC SOWAHD RRAGC SRCIN1 FANCG HSD11B2 GTF3C6 PIP4K2C RALGPS2 PSAP ACSS2 ATP2B2 SHC4 EDARADD WWP1 DNAAF6 WFDC21P
SH3BP5 NCOR1 MGC16142 SEC23B BMS1 TPO SNW1 TACC2 CKM KCNK10 PSENEN CMPK1 EXOG NF2 EP300 PAIP1 EMC3 HAR1A IK LOC729409 STX18 CCT5 GPC2 JDP2 GPR160
POP4 GCNT2 MUC3B FSTL5 HEATR4 MAP3K13 NGDN PABIR1 TCP10L3 TOMM5 LINC00312 HHIP ME2 DLST ADSS2 YEATS4 LOC643997 HSP90B1 KCNN2 CCDC107 ZNF23 RPP30 DRC9 CLDN22 MARCKS
NEXN-AS1 DEGS2 MMP25 RASSF1 STMND1 TTC9 BARHL1 BOD1L2 MAN1A1 CRACR2A ZNF12 TM2D3 HYPK TADA1 PDRG1 MAEA ADNP2 RFTN1 H3C13 ACTR3 CPEB4 WASHC2A HDHD2 SLC25A38 SCAMP1-AS1
LRRN3 KLK8 HRH1 VMP1 NME1 SAV1 EXOSC9 CLEC4A CLEC18B TES CLN8 LIMS3 MAPK14 PLEKHA5 PWWP2A PCDHA5 ZKSCAN3 GAPVD1 ARG1 PTPA PCP2 TCHP MTMR9 BAMBI SUMO1P1
SLC38A10 JAG1 ZC3H18 BRD7P3 PGCKA1 ASGR1 SEMA4C SCP2 CHTOP C12orf43 RBM34 LGR4 SSC5D SH2D3A N4BP1 TAMM41 TFIP11 CMAS PSMC3IP PSMC1P9 ARPC1A RFPL1S MTRF1 THAP12 MC5R
EIF2AK3 IGFBP3 LRFN5 SPIN1 INA ITPR3 FLT3 USP13 CHST15 ZNRF1 COL6A6 NDUFA1 ISCU NPCDR1 PLD5 H2BW4P ASTN2 TLL1 SOS2 PCOLCE RNFT1 ERLEC1P1 ELOC DUS1L VMA12
PSD3 RNF13 GGH PUM1 RRAGD TFEB PYROXD2 TMPRSS6 LOC644563 FH KCTD2 PCDHA1 ZNF80 AFG3L2 IDI1 MADCAM1 VAV3 ESRRG CYP2C18 ELMO2 COL23A1 MDGA1 TEX30 DOLK NOMO2
LAMA2 VBP1 AOPEP ZNF214 TRMT2B FAIM PITPNB ABCG1 SPCS1 ELOVL3 MYLK BZW1 LOC100294033 ARL4A TLCD4 LRRC36 RARA POTEM CCDC90B LOC200726 KCNK17 MGC39545 MAPK9 IL17RA NDN
SLC16A4 LRP2 UBE2V2 CHM AGGF1 ELP1 SALL2 FBXO45 C5orf47 HES5 GSDME TUBB8 SIRT5 MEGF6 LOC441228 AMZ2 LYPLA1 WDR77 ANXA13 PHAX HEPH DMPK GOLGA4 FRS2 PRPH
PICALM CNIH1 LRRC66 ASAH1 MTOR HPCAL1 ZNF808 FUS KRT72 SHISA9 ILF2 TCAF1 AP5B1 RYR3 MGP SECTM1 ZIC2 RPRD1A MYH10 NARS2 SPOCK3 LOC646517 ZNF420 ERP44 METAP1
MAN2A2 A4GALT SLC12A4 SLC35E3 MBOAT1 GMEB1 PHEX MLYCD TSPEAR-AS2 COX19 HNRNPM IRX4 DDX20 JAKMIP3 EIF2AK2 PKDREJ GTF2A2 KRTCAP2 CYB5R4 CDC26 DLEU7 TRAM2 HAS2 CAB39 CPNE9
ISLR2 ILF3-DT LNX1 YIPF6 UNC13C PWAR5 CSN1S2AP SP4 ADAM20 LHFPL2 DIABLO SLC6A1 SDHAF2 RUNX1-IT1 SP110 SERINC3 PRORP ATP12A IRAK3 NSUN5 TAF5 TET3 CEP78 GPR26 SWI5
GMDS CALHM6 ATXN7L3B FREM1 ANKS1A PALB2 PPP1R16B RNF115 COL4A4 NETO2 HS6ST3 SLC4A1AP PCDHB13 HUNK AMBP IL17RB AGO2 TRPA1 PRL RPS6KC1 GIPC2 RNF43 CMYA5 BPTF DIO3
CSMD3 SCN2A NOMO1 IGF2R GPAT4 WDR82 STX11 SIPA1L2 RPLP1 ZSWIM4 EXPH5 MTRES1 NEK1 CAV2 MRM2 CHRDL2 JADE1 ATP6V1H ADGRL3 GAD2 NKD1 FLRT3 LOC389765 YTHDC1 PCBP3
FXN PCDHGA3 PRSS3P2 HSP90AB1 PKIA ZFP91 AP4S1 KLHL27 GALR1 NDUFA10 RHOV USP8 DVL3 MTUS2 CRACDL PSMC3 SMC3 LRRC37BP1 CFAP47

Low expression (455):
JAZF1 UMAD1 MPPED2 CYP2A6 EGF PMFBP1 GTF2F2 ZNF280C PTRHD1 UBXN6 DNAJC25-GNG10 PDSS2 DHRS12 MYO19 GSTT2 C1orf53 ZNF511 VANGL2 NAGS MRPL40 SPINDOC TMPRSS13 REEP5 SPACA6 KLRD1
COLEC10 ATP2A1 DUSP28 MYH7B DELEC1 SFXN4 EBF4 TMEM219 CCK MAGI3 BBIP1 LINC01599 LOC391322 PHOX2B DYRK4 NABP2 LRRC20 LINC00260 LAD1 CIMAP1C PAX8-AS1 TRIM31 NT5M MIR205HG TPH2
INF2 FASTK IPPK FHAD1 TENM1 RSAD2 ZDHHC4 MLH1 ZNRF2 OSCP1 TENM4 A2ML1 PRDM16-DT LYLDT1 COX7B MRPL57 ERAP1 LOC100289060 HMX1 UQCRQ RPL36 LEFTY1 SRP19 SPEG GZF1
CCL14 LINC01548 RNASEH2C LPAR3 OR1L6 SMR3B SYNGAP1 MYH2 UTRN UNC5D DNPH1 TUBA1B NR1H3 NOS1AP ENDOG NDUFAF7 LMO7DN PAX8 GC ABCA1 KCNG1 SERGEF ZSCAN4 GPR183 GOLGA8IP
TSBP1 TCEAL8 FOLR3 ATP13A4 FUZ MRPL2 IRF4 TNFRSF18 SPMIP2 ZFAT EIF2AK4 ZNF774 TAS2R50 PTPN4 ZNF594 TRIQK OR52N2 LYNX1 SLC10A2 USH1G TMEM268 GOLGA8EP SRD5A2 SLC39A4 FMO2
CUTALP FBXO33 KLF16 LCE4A CAB39L PILRB PAGE2B RIPOR3 DPPA2 UCA1 APLF CHCT1 APOBEC3A CLEC4D MIR137HG HSPA14 SPINK5 KRTAP17-1 CCDC167 STXBP6 MRPL48 MYO15B AGBL2 DNM2 CLN5
DCUN1D3 FAM74A4 LGALS16 SLC26A1 PBX1 MPZL2 MEIS2 FAM163A ACO1 MED21 MATN1-AS1 HOXA4 TRIM51G LRRC71 CIBAR2 TAFA3 LY6G6F DCLRE1A ADCK5 TTTY7 GDA WDR86 FAM120AOS ADHFE1 EXOC3L4
C2orf76 STK11 FSTL3 OLAH LCE2C SPCS3 TEX13B ELAVL4 RNF175 PAGE5 KRT8P41 SCCPDH NAPRT LOC646999 APOBEC2 HELQ ENY2 MUM1 FBXW12 FNDC8 PXT1 PRH1 UNC45A LAGE3P1 CRX
PIKFYVE CCDC17 LILRB5 C22orf39 RFESD MTX3 USP6NL TEKT1 ADH4 KCNT2 LRRC74B GJB7 COL25A1 CALML6 HOXD1 FAAP20 RABAC1 WNT8B PPIL6 ATP1B1 MID1IP1 FGG APOH OR5A2 TP53
DNAH1 SSC4D NAA80 LINC01102 HDAC11 HMGA1 KIF13B TAF10 SPDYE2B FER1L6-AS2 MDP1 MRPS18C EEIG2 CXCL8 SHOX2 GANAB ZNF593 FLG2 SH2D1A FGD3 PAGE2 CLLU1 SLC5A5 EMX2 IQCJ
C6orf132 SEMA3A LINC00907 TLX1NB ZNF780A WBP1 PJVK MGC16025 DMAC2L OR5F1 KPNA4 SEM1 MIR9-3HG RASSF9 MMP12 PDE7A TRPT1 LOC441268 FAM215A MYOZ3 PRAM1 DYNLRB2 DDX4 RUSC1-AS1 RNF141
ZFP42 KRT23 LRGUK PSG11 CDH24 AVIL SLC25A51 INSL5 AKR7A2P1 P2RX1 MAMDC4 ART4 LSP1 TAGLN2 GPR18 KASH5 DPP7 HOXA3 LINC01003 USE1 DESI1 PTRH2 DNASE2B ADAMTS13 APOA5
LENEP ASB11 ZKSCAN8 BNIPL C9orf153 CTAGE11P TIFAB ADGRG2 PASD1 TAB1 L3MBTL4 PARD6G-AS1 LOC439933 KRT33A ESX1 BOLA2 LYPD6B CISD3 SULF1 VSTM5 ZDBF2 ADCYAP1R1 FRK GSTO1 TAS2R39
RHOB RNPEPL1 ANO3 GPX5 MRPS10 P2RX2 GSTO2 C20orf141 SEH1L ST6GALNAC4 RTP2 PDPR NEBL ESYT2 GABRG1 NUDT22 CD1E HMBS RABEP2 FAM135B DLC1 LSM12 LINC00305 GPR52 MAMLD1
DEFA4 DNMT3L RILP RER1 GALNT5 ARSF KRTCAP3 NADK2 PTGER4 TKTL2 TCF25 DSCR8 KBTBD13 ZNF444 OR8D4 MOGAT1 GAMT CPA6 MYLK3 NHLRC3 AGXT2 LOC732272 OR13J1 TMEM176A ANKRD20A7P
SLC2A14 TBX22 LINC00608 IDO2 GPATCH2 GGT3P TGIF2LY CYP7B1 CCDC196 SREBF1 PRSS16 UGT2B7 ERLN XAB2 GPX1P1 FAM53A LMO7 UPK2 SLC35D1 SPATA45 ZBTB7B SETBP1 TCF7 LINC01465 SYCP1
ITGA2B TMEM176B FAM81B HOXA9 GSTA1 IL22RA1 WASHC3 VSIG1 CFAP144 PTPRCAP NENF PHLPP1 SPR COX5B HAX1 HEBP1 OR2A14 RPL17P50 RBBP9 LALBA CALHM3 LIN7A RUBCN PNLIPRP2 LCN1
CIMIP2C GPX1 SWT1 DYNC1I1 SIX6 PAQR6 SPHAR RPL31P11 AK7 STXBP4 SSU72L6 TSR1 LRRC28 INHBB DPYD LOC100130285 SYDE2 RANBP3L RETN GAGE6 HNF4A PSMA8 TEX46 CCNY TRABD
TONSL IFNAR1 TBC1D3F BET1L BKGD

Set: lateral hemisphere of cerebellum
